Organism: Mus musculus
Source: Rat Genome Database disease ontology annotations
Evidence codes: IAGP association of genotype and phenotype; ISO sequence orthology

Genes annotated directly (14):
- Clcn2 (chloride channel, voltage-sensitive 2): ISO from ClinVar PMID:25741868; ISO from CTD PMID:29403012
- Cyp11b2 (cytochrome P450, family 11, subfamily b, polypeptide 2): ISO from CTD PMID:11085685
- Cacna1h (calcium channel, voltage-dependent, T type, alpha 1H subunit): ISO from ClinVar PMID:25741868
- Atp2b3 (ATPase, Ca++ transporting, plasma membrane 3): ISO from CTD PMID:23416519
- Nr3c1 (nuclear receptor subfamily 3, group C, member 1): IAGP from MouseDO
- Serpina1d (serine (or cysteine) peptidase inhibitor, clade A, member 1D): ISO PMID:15475529
- Cacna1d (calcium channel, voltage-dependent, L type, alpha 1D subunit): ISO from CTD PMID:23913001
- Hsd11b2 (hydroxysteroid 11-beta dehydrogenase 2): ISO from ClinVar PMID:17576681
- Cyp11b1 (cytochrome P450, family 11, subfamily b, polypeptide 1): ISO PMID:1731223
- Cftr (CF transmembrane conductance regulator): ISO from ClinVar PMID:1284541
- Atp1a1 (ATPase, Na+/K+ transporting, alpha 1 polypeptide): ISO from CTD PMID:23416519
- Drd2 (dopamine receptor D2): IAGP from MouseDO
- Cybb (cytochrome b-245, beta polypeptide): ISO PMID:16373592
- Ren1 (renin 1 structural): ISO PMID:15080782

Further genes annotated to more specific terms (14):
- Armc5 (armadillo repeat containing 5)
- Bsnd (barttin CLCNK type accessory beta subunit)
- Casr (calcium-sensing receptor)
- Clcnka (chloride channel, voltage-sensitive Ka)
- Clcnkb (chloride channel, voltage-sensitive Kb)
- Gcgr (glucagon receptor)
- Gnas (GNAS complex locus)
- Kcnj1 (potassium inwardly-rectifying channel, subfamily J, member 1)
- Kcnj5 (potassium inwardly-rectifying channel, subfamily J, member 5)
- Kdm1a (lysine (K)-specific demethylase 1A)
- Maged2 (MAGE family member D2)
- Satb1 (special AT-rich sequence binding protein 1)
- Slc12a1 (solute carrier family 12, member 1)
- Slc12a3 (solute carrier family 12, member 3)

Disease: primary hyperaldosteronism
An adrenal gland hyperfunction disease that results in the overproduction of aldosterone by the adrenal glands.
Identifier: DOID:446
Synonyms: aldosteronism; hyperaldosteronism; primary aldosteronism
Parent terms: is a adrenal gland hyperfunction
Child terms with annotated genes: familial hyperaldosteronism (4); ACTH-independent macronodular adrenal hyperplasia (4); glucocorticoid-remediable aldosteronism (1); Bartter disease (9); Primary Aldosteronism, Seizures, and Neurologic Abnormalities (1)
